Phenotype: Abnormal axonemal organization of respiratory motile cilia
Species: Homo sapiens
Database: Human Phenotype Ontology gene annotations
Description: Abnormal arrangement of the structures of the axoneme, which is the cytoskeletal structure that forms the inner core of the motile cilium and displays a canonical 9+2 microtubular pattern of motile cilia studded with dynein arms.
Identifier: HP:0012258
Synonyms: Abnormal axonemal organisation of respiratory motile cilia
Parent terms: is a Abnormal respiratory motile cilium morphology

Genes with this phenotype in their diseases (3):
- ARMC2 (armadillo repeat containing 2): spermatogenic failure 38 (OMIM:618433)
- CCDC39 (coiled-coil domain 39 molecular ruler complex subunit): primary ciliary dyskinesia 14 (OMIM:613807)
- CCDC40 (coiled-coil domain 40 molecular ruler complex subunit): primary ciliary dyskinesia 15 (OMIM:613808)

Genes in whose patients this phenotype was looked for and not seen (1):
- DNAH11 (dynein axonemal heavy chain 11): primary ciliary dyskinesia 7 (OMIM:611884, 0/1)
